# GO0014034 neural crest cell fate commitment

Organism: Homo sapiens
Source: miEAA, miRWalk GO mature

microRNAs (9):
hsa-miR-1236-3p, hsa-miR-335-5p, hsa-miR-324-5p, hsa-miR-940, hsa-miR-877-5p, hsa-miR-378a-3p, hsa-miR-193b-3p, hsa-miR-204-5p, hsa-miR-9-5p
